GO term: establishment or maintenance of cytoskeleton polarity
Species: Saccharomyces cerevisiae S288C
Database: Gene Ontology annotations
Description: Any cellular process that results in the specification, formation or maintenance of polarized cytoskeletal structures.
Identifier: GO:0030952
Parent terms: is a cytoskeleton organization; is a establishment or maintenance of cell polarity
Child terms with annotated genes: establishment or maintenance of actin cytoskeleton polarity (21); establishment or maintenance of microtubule cytoskeleton polarity (1)
Aspect: biological process
Evidence codes: NAS non-traceable author statement

Genes annotated directly (2):
- PCL2 (cyclin PCL2): involved in, NAS PMID:9843683
- PHO85 (cyclin-dependent serine/threonine-protein kinase PHO85): involved in, NAS PMID:9843683

Complexes and other annotated entities (1):
- PCL2-PHO85 kinase complex: involved in, NAS PMID:9843683

Further genes annotated to more specific terms (22):
SLM1, GVP36, ROT1, BUD14, AVO1, MSB4, LST8, RHO3, TSC11, MSB3, PEA2, SPA2, MLF3, VHS2, SLM2, BUD6, TOR2, BNI1, CBK1, BIT61, STU2, AVO2
